neural plate anterior/posterior regionalization (GO:0021999)
Homo sapiens, miEAA, GO Annotations indirect mature

microRNAs (21):
- hsa-miR-3150b-3p
- hsa-miR-939-5p
- hsa-miR-7106-5p
- hsa-miR-1238-3p
- hsa-miR-6134
- hsa-miR-6780a-3p
- hsa-miR-3150a-3p
- hsa-miR-765
- hsa-miR-6858-5p
- hsa-miR-1343-5p
- hsa-miR-6763-5p
- hsa-miR-6825-5p
- hsa-miR-4784
- hsa-miR-7111-3p
- hsa-miR-744-3p
- hsa-miR-10a-3p
- hsa-miR-491-5p
- hsa-miR-627-3p
- hsa-miR-92a-2-5p
- hsa-miR-670-3p
- hsa-miR-4689
